GO0001676 long chain fatty acid metabolic process
Homo sapiens, miEAA, miRWalk GO mature

microRNAs (20):
- hsa-miR-197-3p
- hsa-miR-26b-5p
- hsa-miR-155-5p
- hsa-miR-192-5p
- hsa-miR-370-3p
- hsa-miR-378a-3p
- hsa-miR-128-3p
- hsa-miR-23a-3p
- hsa-miR-1-3p
- hsa-miR-34a-5p
- hsa-miR-375-3p
- hsa-miR-17-5p
- hsa-miR-16-5p
- hsa-miR-7-5p
- hsa-miR-30a-5p
- hsa-miR-335-5p
- hsa-miR-124-3p
- hsa-miR-191-5p
- hsa-miR-93-3p
- hsa-let-7b-5p
